hippocampal mossy fiber to CA3 synapse (GO:0098686)
Rattus norvegicus, miEAA, GO Annotations indirect mature

microRNAs (6):
- rno-let-7d-5p
- rno-miR-10b-5p
- rno-miR-124-3p
- rno-miR-134-5p
- rno-miR-206-3p
- rno-miR-376b-5p
